succinic semialdehyde dehydrogenase deficiency
Saccharomyces cerevisiae S288C, Alliance of Genome Resources disease annotations

A gamma-amino butyric acid metabolism disorder that is characterized by a deficiency of succinic semialdehyde dehydrogenase resulting in elevated levels of gamma-hydroxybutyric acid.

Identifier: DOID:0060175
Synonyms: 4-hydroxybutyric aciduria; 4-hydroxybutyricaciduria; GABA metabolic defect; gamma-hydroxybutyric acidemia; gamma-hydroxybutyric aciduria; SSADH
Parent terms: is a gamma-amino butyric acid metabolism disorder; is a Developmental Disabilities; is a amino acid metabolic disorder
Evidence codes: IEA electronic annotation

Associated genes (1):
- UGA2 (succinate-semialdehyde dehydrogenase (NAD(P)(+))): implicated via orthology, IEA based on ALDH5A1 (Hsa)
